Organism: Drosophila melanogaster
Source: Alliance of Genome Resources disease annotations
Evidence codes: IEA electronic annotation

Associated genes (1):
- CG7322 (uncharacterized protein): implicated via orthology, IEA based on DCXR (Hsa)

Disease: pentosuria
An amino acid metabolic disorder characterized by excretion of excess pentose L-xylulose (1-4 g/day) in the urine that has material basis in homozygous or compound heterozygous mutation in DCXR on 17q25.3.
Identifier: DOID:0111258
Synonyms: essential pentosuria; L-Xylulose reductase deficiency; L-Xylulosuria; PNTSU; xylitol dehydrogenase deficiency
Parent terms: is a autosomal recessive disease; is a carbohydrate metabolic disorder; is a amino acid metabolic disorder
